# Color Vision Defects

Organism: Homo sapiens
Source: Harmonizome dataset HuGE Navigator Gene-Phenotype Associations
Set type: phenotype
Association: gene-phenotype associations by automated GWAS curation
Measurement: genetic association by text-mining

Genes (9):
- RPGR (retinitis pigmentosa GTPase regulator)
- CNGB3 (cyclic nucleotide gated channel subunit beta 3)
- LRRK2 (leucine rich repeat kinase 2)
- GNAT2 (G protein subunit alpha transducin 2)
- KCNV2 (potassium voltage-gated channel modifier subfamily V member 2)
- PDE6C (phosphodiesterase 6C)
- BDNF (brain derived neurotrophic factor)
- CNGA3 (cyclic nucleotide gated channel subunit alpha 3)
- ABCA4 (ATP binding cassette subfamily A member 4)
